# FTSJ3

Organism: Homo sapiens
Source: Harmonizome dataset Pathway Commons Protein-Protein Interactions
Set type: interacting protein
Association: protein-protein associations from low-throughput or high-throughput protein-protein interaction data
Measurement: association by data aggregation

FtsJ homolog 3 (E. coli). Although the function of this gene is not known, the existence of this gene is supported by mRNA and EST data. A possible function of the encoded protein can be inferred from amino acid sequence similarity to the E.coli FtsJ protein and to a mouse protein possibly involved in embryogenesis. [provided by RefSeq, Jul 2008] (NCBI Entrez Gene Database, 117246)

Genes (1069):
AAK1, AAMP, ACACA, ACAD11, ACADM, ACAT1, ACOX1, ACSM2B, ACTA2, ACTB, ACTBL2, ACTC1, ACTN1, ACTN3, ACTR2, ACTR3, AGL, AGO1, AGO2, AHCY, AHNAK, AHSA1, AIFM1, AKAP8, AKAP9,
ALB, ALDH2, ALDH3A2, ALDH9A1, ALDOC, ALKBH7, ALYREF, AMPD1, ANAPC5, ANK2, ANKFY1, ANXA1, ANXA2, ANXA4, ANXA7, AP2A1, AP2M1, APOBEC3B, APOBEC3C, ARF1, ARG1, ARPC2, ARSB, ASB2, ATAD3A,
ATG16L1, ATG2A, ATG3, ATG4B, ATG7, ATP1A2, ATP5F1A, ATP5F1B, ATP5F1C, ATP5MG, ATP5PO, ATP6V1G2, ATP9A, AZGP1, AZU1, BAG4, BAIAP2L1, BANF1, BAZ1A, BCAS2, BCKDHA, BCL2L2-PABPN1, BCLAF1, BICD1, BRD8,
BRI3BP, BRIX1, BUB3, BYSL, C18orf32, C1QBP, C8orf33, CAD, CALML5, CALR, CAND1, CANX, CAPRIN1, CAPZB, CARM1, CAT, CBR3, CBS, CCAR1, CCDC106, CCDC124, CCDC137, CCDC86, CCNA2, CCT2,
CCT3, CCT4, CCT6A, CCT7, CCT8, CDC16, CDC5L, CDK3, CDK4, CDSN, CFL1, CGN, CHD4, CHM, CHTOP, CIRBP, CKAP4, CKB, CLASP2, CLCF1, CLIC1, CLTC, CLTCL1, CMSS1, CNBP,
CNN1, CNN3, CNTRL, COA6, COIL, COPB2, COPG2, COPS5, COXFA4, CPSF1, CPSF6, CPT1A, CRCP, CRKL, CSE1L, CSNK2A1, CSTA, CSTB, CTNNB1, CTPS1, CTSA, CTSD, CTSG, CTTN, CUL1,
CUL3, CWC15, CWC27, CYP2C8, CYP4Z2P, DAP3, DAZAP1, DBN1, DCAF1, DCD, DDB1, DDOST, DDX1, DDX17, DDX18, DDX21, DDX24, DDX27, DDX39A, DDX3X, DDX3Y, DDX41, DDX5, DDX50, DDX54,
DDX56, DECR1, DEK, DGAT2L7P, DHX15, DHX30, DHX36, DHX57, DHX9, DICER1, DKC1, DLAT, DLD, DLGAP4, DLST, DNAAF4, DNAH2, DNAJA1, DNAJB1, DNAJB11, DNAJC10, DNAJC9, DNTTIP1, DOK1, DOK6,
DOK7, DPF2, DR1, DRAP1, DSC2, DSG1, DSG4, DSP, DUT, DYNC1LI1, EBNA1BP2, ECH1, EDC4, EED, EEF1A1, EEF1A2, EEF1B2, EEF1G, EEF2, EFTUD2, EIF2A, EIF2AK2, EIF4A1, EIF4G1, EIF4G3,
EIF5A, EIF5A2, EIF6, ELAVL1, ELF1, EMD, ENO1, ENO2, EP400, EPB41L5, EPDR1, EPPK1, EPRS1, EPS15L1, ERI1, ESR1, ESR2, EWSR1, EXOSC1, EXOSC10, EXOSC2, EXOSC3, EXOSC4, EXOSC5, EXOSC6,
EXOSC8, EXOSC9, EZR, F7, FAM120A, FAM91A1, FANCG, FARSA, FARSB, FASN, FAU, FBL, FIP1L1, FLCN, FLG, FLG2, FLNA, FLNB, FLNC, FMR1, FNIP1, FOXK1, FTO, FUS, FXR2,
G3BP1, G3BP2, GABARAP, GABARAPL1, GABARAPL2, GAPDH, GAR1, GARS1, GART, GCC2, GFAP, GIGYF1, GLA, GLYR1, GM2A, GMPPA, GNB1, GNB2, GNB3, GNB4, GNL2, GNL3, GOLGA2, GOLGA3, GOLGA4,
GPATCH4, GPC4, GPC6, GPI, GRK5, GRSF1, GRWD1, GSN, GSPT1, GSTP1, GTF2I, GTF3C1, GTF3C2, GTF3C3, GTF3C4, GTF3C5, GTPBP4, GUCY2F, GYG1, GYS1, H1-0, H1-10, H1-2, H1-3, H1-5,
H2AC4, H2AX, H2AZ2, H2BC1, H2BC12L, H2BC13, H2BC21, H4C6, HACD3, HADHA, HADHB, HAT1, HCFC1, HCFC2, HDAC1, HDAC2, HEATR4, HLA-B, HMGA1, HMGB1, HMGB2, HMGB3, HNRNPA0, HNRNPA1, HNRNPA1L2,
HNRNPA2B1, HNRNPA3, HNRNPAB, HNRNPC, HNRNPCL1, HNRNPD, HNRNPDL, HNRNPF, HNRNPH1, HNRNPH2, HNRNPH3, HNRNPK, HNRNPL, HNRNPM, HNRNPR, HNRNPU, HNRNPUL1, HP1BP3, HPRT1, HR, HSD17B10, HSD17B4, HSDL2, HSP90AA1, HSP90AA2P,
HSP90AB1, HSP90B1, HSPA1B, HSPA1L, HSPA4, HSPA4L, HSPA5, HSPA6, HSPA7, HSPA8, HSPA9, HSPB1, HSPD1, HSPE1, HSPH1, HTATSF1, HYOU1, IARS1, IFRD1, IFRD2, IGF2BP1, IGF2BP2, IGF2BP3, IGHG2, IGHM,
IGKV1-5, ILF2, ILF3, IMPDH2, INTS1, IPO5, IQGAP1, IRGQ, JUP, KANK2, KARS1, KATNAL2, KBTBD6, KCNH2, KCTD17, KEAP1, KHDRBS1, KHSRP, KRI1, KRR1, KRT1, KRT10, KRT13, KRT14, KRT16,
KRT17, KRT2, KRT24, KRT3, KRT31, KRT33B, KRT35, KRT4, KRT5, KRT6A, KRT6B, KRT6C, KRT71, KRT75, KRT76, KRT77, KRT78, KRT80, KRT82, KRT85, KRT9, KYAT3, LACTB, LAD1, LAMB1,
LANCL1, LARP1, LARP4, LAS1L, LDHA, LETM2, LGALS3BP, LGALS7B, LGMN, LGR4, LIG3, LIMA1, LIN7A, LLGL1, LLPH, LMNA, LONP1, LRRC1, LRRC15, LRRC59, LSM2, LTV1, LUC7L, LUC7L2, LUC7L3,
LUZP2, LYAR, LYZ, MAGEB4, MAP1B, MAPKAPK2, MARS1, MATR3, MCCC2, MCM3, MCM5, MDH2, MED1, MED12, MED13, MED14, MED16, MED17, MED23, MED24, MED27, MED4, MGME1, MIDEAS, MIF,
MKI67, MLLT1, MNDA, MOV10, MPG, MPP2, MRPL44, MRPL45, MRPS15, MRPS2, MRPS21, MRPS22, MRPS27, MRPS31, MRPS5, MRPS9, MRTO4, MSH2, MSH3, MSH6, MTA2, MTDH, MTHFD1, MTPN, MTREX,
MYBBP1A, MYH13, MYH14, MYH4, MYH7, MYH7B, MYH9, MYL6, MYL6B, MYLK2, MYO1B, MYO1C, MYO1D, MYO3B, MYO6, NACA, NAP1L1, NAP1L4, NAT10, NBPF8, NBR1, NCBP1, NCCRP1, NCOA3, NCOA7,
NCSTN, NEBL, NEDD4, NEFH, NEK9, NFIA, NFKB1, NIF3L1, NIP7, NIPSNAP1, NIPSNAP2, NKRF, NME1, NOB1, NOC3L, NOLC1, NOM1, NOP10, NOP2, NOP53, NOP56, NOP58, NPM1, NRIP1, NSMAF,
NUCLEOLIN, NUDT1, NUDT16L1, NUDT21, NUMA1, NUP153, NUP205, NUP210, NUP214, NUP88, NXF1, OAS3, P4HB, PABPC1, PABPC1L, PABPC3, PABPC4, PABPC5, PABPN1, PACS1, PAICS, PAIP2, PARP1, PBRM1, PCBD1,
PCBP1, PCBP2, PCMT1, PDCD11, PDCD6, PDHB, PDIA3, PDIA6, PDXK, PEBP1, PELP1, PES1, PFN1, PFN2, PGAM2, PGAM5, PGK1, PHB1, PHB2, PHF5A, PHGDH, PIK3R4, PIP, PKM, PKP1,
PKP3, PLEC, PLOD1, PLOD3, PLRG1, PLS3, PNKP, POF1B, POFUT2, POLG, POLR1A, POLR1C, POLR1E, POLR2A, POLR2E, POLR3A, POLR3B, POLR3C, POLR3D, POLR3F, POLRMT, POM121, POP1, POU2F1, PPA1,
PPIA, PPM1G, PPP1CA, PPP1CC, PPP2CA, PPP2R1A, PPP2R2B, PPP3CB, PPRC1, PRDX1, PRDX2, PRDX3, PRDX4, PRDX6, PREPL, PRH2, PRKAA1, PRKAG1, PRKCI, PRKCZ, PRKDC, PRKRA, PRMT1, PRMT5, PROSER2,
PRP4K, PRPF19, PRPF31, PRPF38B, PRPF39, PRPF6, PRPH, PRRC2C, PSIP1, PSMA6, PSMB1, PSMB2, PSMB5, PSMC3, PSMC4, PSMD1, PSMD12, PSME3, PSPC1, PTBP1, PTCD3, PTPN23, PUF60, PURA, PURB,
PWP1, PYGL, QPCT, RAB11FIP5, RAB15, RAB1A, RAB33B, RAB39A, RAB3GAP2, RAB7A, RACK1, RAE1, RALY, RANBP2, RANBP6, RBBP4, RBBP6, RBBP7, RBM10, RBM14, RBM19, RBM25, RBM28, RBM34, RBM39,
RBM43, RBM47, RBM4B, RBMS1, RBMX, RBMXL2, RCBTB1, RCC2, RCN2, RDX, RECQL, REPIN1, RFC1, RFC2, RFC3, RFC4, RFC5, RIMS2, RMDN3, RNASE3, RNF2, RNMT, RO60, RPA1, RPA2,
RPA3, RPF2, RPL10, RPL10A, RPL10L, RPL11, RPL12, RPL13, RPL13A, RPL13AP3, RPL14, RPL15, RPL17, RPL18, RPL18A, RPL19, RPL21, RPL22, RPL23, RPL23A, RPL24, RPL26L1, RPL27, RPL27A, RPL28,
RPL29, RPL3, RPL30, RPL31, RPL32, RPL34, RPL35A, RPL36, RPL36A, RPL36AL, RPL37A, RPL3L, RPL4, RPL5, RPL6, RPL7, RPL7A, RPL7L1, RPL8, RPLP0, RPLP1, RPLP2, RPN1, RPN2, RPS10,
RPS11, RPS12, RPS13, RPS14, RPS15A, RPS16, RPS17, RPS18, RPS19, RPS2, RPS20, RPS23, RPS24, RPS25, RPS26, RPS27L, RPS3, RPS3A, RPS4X, RPS4Y1, RPS5, RPS6, RPS7, RPS8, RPS9,
RPSA, RPTN, RPUSD3, RRBP1, RRP1, RRP12, RRP15, RRP1B, RRS1, RSL1D1, RTCB, RTRAF, RUVBL1, RUVBL2, S100A11, S100A16, S100A7, S100A8, S100A9, SAMHD1, SAT1, SATB1, SCN1A, SCYL2, SDHA,
SDHB, SEC23A, SEC23B, SEC24A, SEC24B, SEC24C, SEC61B, SEMG2, SENP3, SERBP1, SERPINB13, SERPINB2, SERPINB3, SERPINB4, SERPINH1, SET, SF3A1, SF3B1, SF3B3, SF3B4, SF3B5, SFN, SFPQ, SHOC2, SHROOM3,
SIN3A, SIPA1L2, SIRT7, SLC25A3, SLC25A5, SLC25A6, SLC7A6, SLK, SMARCA4, SMARCA5, SMARCAL1, SMARCB1, SMARCC1, SMARCC2, SMC1A, SMN2, SMTN, SND1, SNRNP200, SNRNP27, SNRNP70, SNRPA, SNRPA1, SNRPB, SNRPB2,
SNRPC, SNRPD1, SNRPD2, SNRPD3, SNRPE, SNRPF, SNRPG, SNU13, SON, SPI1, SPOUT1, SPRR1B, SPTAN1, SPTBN1, SPTBN2, SQSTM1, SRP14, SRP9, SRPK1, SRPK2, SRPK3, SRRM1, SRRM2, SRRT, SRSF1,
SRSF10, SRSF11, SRSF2, SRSF3, SRSF4, SRSF5, SRSF6, SRSF7, SSB, SSBP1, SSR1, SSR4, STAU1, STAU2, STBD1, STIP1, STK31, STRAP, STRBP, SUB1, SUMO1, SUMO2, SUMO3, SUPT16H, SURF6,
SYNCRIP, SYNGAP1, TAF15, TAGLN2, TARBP2, TARDBP, TBC1D15, TBC1D2B, TBL2, TCEANC2, TCOF1, TCP1, TECR, TEFM, TENM3, TEX10, TF, TFAM, TFG, TFRC, TGM1, TGM3, THEM6, THOC6, THRAP3,
TIA1, TIAL1, TIMM13, TIMM50, TMC1, TMED10, TMEM160, TNRC6B, TOGARAM1, TOLLIP, TOP1, TOP2A, TOP2B, TPI1, TRA2A, TRAP1, TRIM21, TRIM24, TRIM28, TRIM45, TRIP12, TSLIG3A, TSR1, TSR2, TTBK2,
TTC21B, TUBA1C, TUBA4A, TUBB, TUBB1, TUBB2A, TUBB4B, TUFM, TUT4, TXN, U2AF1, U2AF2, U2SURP, UBA5, UBA52, UBAP2L, UBB, UBC, UBE2O, UBN1, UBR3, UBTF, UNC45A, UNC80, UPF1,
UTP14A, UTP3, VDAC2, VIM, VMAC, VPS13D, VPS41, VSIG8, VTN, WBP2, WDFY3, WDR11, WDR18, WDR36, WDR45B, WDR5, WDR62, WDR77, WNK4, XRCC1, XRCC5, XRCC6, XRN2, YAE1, YBX1,
YBX3, YTHDC2, YTHDF2, YWHAB, YWHAE, YWHAQ, YWHAZ, ZC3H18, ZC3H4, ZC3HAV1, ZC3HAV1L, ZFP91, ZFR, ZNF346, ZNF510, ZNF512B, ZNF622, ZNF638, ZSWIM9

Link: http://www.ncbi.nlm.nih.gov/gene/117246
